DG(22:6(4Z,7Z,10Z,13Z,16Z,19Z)/22:5(7Z,10Z,13Z,16Z,19Z)/0:0)
Homo sapiens, Harmonizome dataset HMDB Metabolites of Enzymes

Link: http://www.hmdb.ca/metabolites/HMDB07787
Set type: metabolite
Association: protein-metabolite associations by manual literature curation
Measurement: association by literature curation

Genes (120):
- AGK (acylglycerol kinase)
- AKAP13 (A-kinase anchoring protein 13)
- ARAF (A-Raf proto-oncogene, serine/threonine kinase)
- ARHGAP29 (Rho GTPase activating protein 29)
- ARHGAP45 (Rho GTPase activating protein 45)
- ARHGEF2 (Rho/Rac guanine nucleotide exchange factor 2)
- ARHGEF28 (Rho guanine nucleotide exchange factor 28)
- AWAT1 (acyl-CoA wax alcohol acyltransferase 1)
- AWAT2 (acyl-CoA wax alcohol acyltransferase 2)
- BRAF (B-Raf proto-oncogene, serine/threonine kinase)
- CDC42BPA (CDC42 binding protein kinase alpha)
- CDC42BPB (CDC42 binding protein kinase beta)
- CDC42BPG (CDC42 binding protein kinase gamma)
- CDIPT (CDP-diacylglycerol--inositol 3-phosphatidyltransferase)
- CDS1 (CDP-diacylglycerol synthase 1)
- CDS2 (CDP-diacylglycerol synthase 2)
- CEL (carboxyl ester lipase)
- CHN1 (chimerin 1)
- CHN2 (chimerin 2)
- CHPT1 (choline phosphotransferase 1)
- CIT (citron rho-interacting serine/threonine kinase)
- DAGLA (diacylglycerol lipase alpha)
- DAGLB (diacylglycerol lipase beta)
- DEF8 (differentially expressed in FDCP 8 homolog)
- DGAT1 (diacylglycerol O-acyltransferase 1)
- DGAT2 (diacylglycerol O-acyltransferase 2)
- DGAT2L6 (diacylglycerol O-acyltransferase 2 like 6)
- DGKA (diacylglycerol kinase alpha)
- DGKB (diacylglycerol kinase beta)
- DGKD (diacylglycerol kinase delta)
- DGKE (diacylglycerol kinase epsilon)
- DGKG (diacylglycerol kinase gamma)
- DGKH (diacylglycerol kinase eta)
- DGKI (diacylglycerol kinase iota)
- DGKK (diacylglycerol kinase kappa)
- DGKQ (diacylglycerol kinase theta)
- DGKZ (diacylglycerol kinase zeta)
- GAL3ST1 (galactose-3-O-sulfotransferase 1)
- GMIP (GEM interacting protein)
- KSR1 (kinase suppressor of ras 1)
- KSR2 (kinase suppressor of ras 2)
- LIPC (lipase C, hepatic type)
- LIPE (lipase E, hormone sensitive type)
- LIPF (lipase F, gastric type)
- LIPG (lipase G, endothelial type)
- LPL (lipoprotein lipase)
- MOGAT1 (monoacylglycerol O-acyltransferase 1)
- MOGAT2 (monoacylglycerol O-acyltransferase 2)
- MOGAT3 (monoacylglycerol O-acyltransferase 3)
- MYO9A (myosin IXA)
- MYO9B (myosin IXB)
- PCYT1A (phosphate cytidylyltransferase 1A, choline)
- PDZD8 (PDZ domain containing 8)
- PGS1 (phosphatidylglycerophosphate synthase 1)
- PITPNM1 (phosphatidylinositol transfer protein membrane associated 1)
- PLCB1 (phospholipase C beta 1)
- PLCB2 (phospholipase C beta 2)
- PLCB3 (phospholipase C beta 3)
- PLCB4 (phospholipase C beta 4)
- PLCD1 (phospholipase C delta 1)
- PLCD3 (phospholipase C delta 3)
- PLCD4 (phospholipase C delta 4)
- PLCE1 (phospholipase C epsilon 1)
- PLCG1 (phospholipase C gamma 1)
- PLCG2 (phospholipase C gamma 2)
- PLCH1 (phospholipase C eta 1)
- PLCH2 (phospholipase C eta 2)
- PLCZ1 (phospholipase C zeta 1)
- PLEKHM1 (pleckstrin homology and RUN domain containing M1)
- PLEKHM1P1 (pleckstrin homology and RUN domain containing M1 pseudogene 1)
- PLEKHM3 (pleckstrin homology domain containing M3)
- PLPP1 (phospholipid phosphatase 1)
- PLPP2 (phospholipid phosphatase 2)
- PLPP3 (phospholipid phosphatase 3)
- PNLIP (pancreatic lipase)
- PNLIPRP1 (pancreatic lipase related protein 1)
- PNLIPRP2 (pancreatic lipase related protein 2 (gene/pseudogene))
- PNLIPRP3 (pancreatic lipase related protein 3)
- PNPLA2 (patatin like domain 2, triacylglycerol lipase)
- PNPLA3 (patatin like domain 3, 1-acylglycerol-3-phosphate O-acyltransferase)
- PNPLA4 (patatin like domain 4, phospholipase and triacylglycerol lipase)
- PRKCA (protein kinase C alpha)
- PRKCB (protein kinase C beta)
- PRKCD (protein kinase C delta)
- PRKCE (protein kinase C epsilon)
- PRKCG (protein kinase C gamma)
- PRKCH (protein kinase C eta)
- PRKCI (protein kinase C iota)
- PRKCQ (protein kinase C theta)
- PRKCZ (protein kinase C zeta)
- PRKD1 (protein kinase D1)
- PRKD2 (protein kinase D2)
- PRKD3 (protein kinase D3)
- RACGAP1 (Rac GTPase activating protein 1)
- RAF1 (Raf-1 proto-oncogene, serine/threonine kinase)
- RAPGEF2 (Rap guanine nucleotide exchange factor 2)
- RASGRP1 (RAS guanyl releasing protein 1)
- RASGRP2 (RAS guanyl releasing protein 2)
- RASGRP3 (RAS guanyl releasing protein 3)
- RASGRP4 (RAS guanyl releasing protein 4)
- RASSF1 (Ras association domain family member 1)
- RASSF5 (Ras association domain family member 5)
- ROCK1 (Rho associated coiled-coil containing protein kinase 1)
- ROCK2 (Rho associated coiled-coil containing protein kinase 2)
- SGMS1 (sphingomyelin synthase 1)
- SGMS2 (sphingomyelin synthase 2)
- SNTG1 (syntrophin gamma 1)
- STAC (SH3 and cysteine rich domain)
- STAC2 (SH3 and cysteine rich domain 2)
- STAC3 (SH3 and cysteine rich domain 3)
- TNS2 (tensin 2)
- TRPC3 (transient receptor potential cation channel subfamily C member 3)
- TRPC6 (transient receptor potential cation channel subfamily C member 6)
- TRPC7 (transient receptor potential cation channel subfamily C member 7)
- UNC13A (unc-13 homolog A)
- UNC13B (unc-13 homolog B)
- UNC13C (unc-13 homolog C)
- VAV1 (vav guanine nucleotide exchange factor 1)
- VAV2 (vav guanine nucleotide exchange factor 2)
- VAV3 (vav guanine nucleotide exchange factor 3)
